Disease: D-2-hydroxyglutaric aciduria 2
Species: Xenopus laevis
Database: Alliance of Genome Resources disease annotations
Description: A D-2-hydroxyglutaric aciduria that has material basis in heterozygous mutation in IDH2 on 15q26.1.
Identifier: DOID:0111352
Synonyms: D2HGA2; IDH2-RELATED CONDITION
Parent terms: is a D-2-hydroxyglutaric aciduria; is a autosomal dominant disease
Evidence codes: IEA electronic annotation

Associated genes (2):
- idh2.L (isocitrate dehydrogenase 2 (NADP+), mitochondrial L homeolog): implicated via orthology, IEA based on IDH2 (Hsa)
- idh2.S (isocitrate dehydrogenase 2 (NADP+), mitochondrial S homeolog): implicated via orthology, IEA based on IDH2 (Hsa)
